Organism: Mus musculus
Source: miEAA, miRTarBase mature

microRNAs (5):
mmu-miR-3082-5p mmu-miR-329-3p mmu-miR-362-3p mmu-miR-466i-3p mmu-miR-484

microRNA set: Tmbim1
